Organism: Homo sapiens
Source: CellMarker 2.0
Tissue: Spleen
Condition: Colorectal Cancer

Marker genes (3):
- CEACAM8 (CEA cell adhesion molecule 8): reported as CD66b; experiment (PMID 31610266)
- S100A8 (S100 calcium binding protein A8): experiment (PMID 31610266)
- S100A9 (S100 calcium binding protein A9): experiment (PMID 31610266)

Cell type: Granulocyte, Spleen, Colorectal Cancer
Cell Ontology: CL:0000094
Papers: Single-cell transcriptome analysis reveals tumor immune microenvironment heterogenicity and granulocytes enrichment in colorectal cancer liver metastases. Cancer letters 2019 (PMID 31610266)
